# congenital limbs-face contractures-hypotonia-developmental delay syndrome

Organism: Rattus norvegicus
Source: Alliance of Genome Resources disease annotations
Evidence codes: IEA electronic annotation

A syndrome that is characterized by congenital contractures of the limbs and face, resulting in characteristic facial features, hypotonia, and variable degrees of developmental delay and that has material basis in heterozygous mutation in the NALCN gene on chromosome 13q33.

Associated genes (1):
- Nalcn (sodium leak channel, non-selective): implicated via orthology, IEA based on NALCN (Hsa), unc-77 (Cel)

Identifier: DOID:0081048
Synonyms: CLIFAHDD; CLIFAHDD syndrome; congenital contractures of the limbs and face, hypotonia, and developmental delay
Parent terms: is a autosomal dominant disease; is a autosomal recessive disease; is a syndrome; is a Muscle Hypotonia; is a Congenital Limb Deformities; is a Contracture; is a Developmental Disabilities; is a Craniofacial Abnormalities
